normal nuclear microtubules
Schizosaccharomyces pombe, PomBase single-locus phenotype annotations

A physical cellular phenotype observed in the vegetative growth phase of the life cycle in which the morphology of nuclear microtubules is normal (i.e. indistinguishable from wild type).

Identifier: FYPO:0004722
Synonyms: normal nuclear microtubule morphology; normal nuclear microtubules during vegetative growth
Parent terms: is a normal subcellular component during vegetative growth

Genes whose perturbation gives this phenotype (1):
- mto1 (gamma tubulin complex linker Mto1): mto1delta (deletion, microscopy) PMID:15772152
